# PCDHA5

Organism: Homo sapiens
Source: Harmonizome dataset Pathway Commons Protein-Protein Interactions
Set type: interacting protein
Association: protein-protein associations from low-throughput or high-throughput protein-protein interaction data
Measurement: association by data aggregation

protocadherin alpha 5. This gene is a member of the protocadherin alpha gene cluster, one of three related gene clusters tandemly linked on chromosome five that demonstrate an unusual genomic organization similar to that of B-cell and T-cell receptor gene clusters. The alpha gene cluster is composed of 15 cadherin superfamily genes related to the mouse CNR genes and consists of 13 highly similar and 2 more distantly related coding sequences. The tandem array of 15 N-terminal exons, or variable exons, are followed by downstream C-terminal exons, or constant exons, which are shared by all genes in the cluster. The large, uninterrupted N-terminal exons each encode six cadherin ectodomains while the C-terminal exons encode the cytoplasmic domain. These neural cadherin-like cell adhesion proteins are integral plasma membrane proteins that most likely play a critical role in the establishment and function of specific cell-cell connections in the brain. Alternative splicing has been observed and additional variants have been suggested but their full-length nature has yet to be determined. [provided by RefSeq, Jul 2008] (NCBI Entrez Gene Database, 56143)

Genes (14):
CRK CSNK2A1 CSNK2A2 CSNK2B CTNND1 CTNND2 EGFR ERBB2 ERBB3 ERBB4 FER FYN PTPN1 SRC

Link: http://www.ncbi.nlm.nih.gov/gene/56143
